# positive regulation of lysosomal membrane permeability

Organism: Gallus gallus
Source: Gene Ontology annotations
Aspect: biological process
Evidence codes: IEA electronic annotation

Any process that increases the frequency, rate or extent of the passage or uptake of molecules by the lysosomal membrane.

Genes annotated directly (1):
- LAPTM5 (lysosomal protein transmembrane 5): involved in, IEA

Identifier: GO:0097214
Synonyms: positive regulation of lysosome membrane permeability
Parent terms: is a regulation of lysosomal membrane permeability; is a positive regulation of membrane permeability
